Disease: sphingolipidosis
Species: Homo sapiens
Database: Rat Genome Database disease ontology annotations
Description: A lipid storage disease characterized by functional deficiencies in the enzymes needed for lysosomal degradation of sphingolipid substrates.
Identifier: DOID:1927
Synonyms: sphingolipidoses; sphingolipid storage disease; sphingolipid storage diseases
Parent terms: is a Lysosomal Storage Diseases, Nervous System; is a lipid storage disease
Child terms with annotated genes: mucosulfatidosis (2); Farber lipogranulomatosis (2); metachromatic leukodystrophy (8); Krabbe disease (3); Fabry disease (10); Niemann-Pick disease (11); Gaucher's disease (11); gangliosidosis (9); sea-blue histiocytosis (1); Sulfatidosis (10)
Evidence codes: IAGP association of genotype and phenotype

Genes annotated directly (2):
- ASAH1 (N-acylsphingosine amidohydrolase 1): susceptibility, IAGP PMID:11241842
- SUMF1 (sulfatase modifying factor 1): IAGP PMID:12757705

Further genes annotated to more specific terms (50):
ACE, AR, IL4, SUMF2, CDH1, COL5A2, GALC, ARSA, ITPR1, CDH23, LOC130056217, ABL1, IL1A, JAK2, G6PD, PSAP, GLA, SOD2, PRX, NPC1, GLB1, GFAP, PKLR, VDR, HEXB,
MSH6, TNF, HEXA, NPC2, CHIT1, PYCR2, ELP1, LIPA, AGT, KRIT1, STAT3, YARS1, MAL, ABCB7, SNCB, MYLK2, SNCA, SMPD1, GM2A, RPL36A-HNRNPH2, CCL3, LOC130005193, APOE, MEFV, GBA1
